# Blood expression cluster 34: B-cells - Unknown function

Organism: Homo sapiens
Source: Human Protein Atlas

Genes (112):
CYB5A ARL10 CELSR1 IGHD3-10 UGT2B17 PNMA8A SCN3A DSP TCL1A CFAP418 ARMCX2 H4C4 SUZ12 IGKV6D-41 APPL1 SPRY1 KCNG1 IGHV1-69-2 LIX1 IGLV4-3 TBXA2R IGLV10-54 CCN2 XKRX APBB2
METTL2B IGHD DBNDD1 HS2ST1 LARGE2 ZNF208 NPIPB2 BCAS4 OR52N4 LCN10 H2AC12 NUBPL IGKV3D-7 BEND5 RNFT2 ABCB4 ANGPT2 TCL1B RPL27 IGKV2-28 CDHR3 IL4R ENSG00000280778 IGLJ6 VPREB1
SAXO2 TMEM220 STEAP1B NT5E ZSCAN30 P2RX5 ACSM1 IGLV5-37 CHL1 SLC38A11 CD72 AKT3 PAWR IGLV1-36 KRTAP4-12 FNDC11 IGHD3-16 IGKV1D-37 LOC128031835 BTLA GLYATL1B HIP1R TAF4B ENSG00000268533 PTK2
ZNF724 AKT2 IGHD3-22 CCDC191 PIK3C2B C19orf44 CD200 PCDH9 CLEC20A N4BP3 DMRTC1 TERF2 IGHD3-3 NIPAL4 MARCHF3 CORO2B PRRC2B IGKV2D-40 C8orf89 SLC2A5 LARGE1 ANGPTL1 ZNF318 PLCE1 COL19A1
IGKV2D-26 IGHD2-15 PAX5 AKAP6 ZNF665 DIPK1B ZNF594 TRMT13 ACTR3C ZNF235 SGCE BACH2
